# abnormal parametrial fat pad morphology

Organism: Mus musculus (genes given as human orthologs)
Source: Harmonizome dataset MPO Gene-Phenotype Associations
Set type: phenotype
Association: gene-phenotype associations from phenotyping studies of knockout mice
Measurement: association by various assays depending on phenotype

any structural anomaly of the encapsulated adipose tissue associated with the extension of the subserous coat of the uterus laterally between the layers of the broad ligament (Mammalian Phenotype Ontology, MP_0008906)

Genes (8):
GPD2 TBC1D4 MSTN ADRB3 ESR1 CDKN1A PLIN1 CDKN1B

Link: http://www.informatics.jax.org/searches/Phat.cgi?id=MP:0008906
